Organism: Schizosaccharomyces pombe
Source: Gene Ontology annotations
Aspect: molecular function
Evidence codes: ISO sequence orthology

Genes annotated directly (1):
- bbc1 (SH3 domain-containing protein): enables, ISO

GO term: myosin I binding
Binding to a class I myosin; myosin I heavy chains are single-headed, possess tails of various lengths, and do not self-associate into bipolar filaments.
Identifier: GO:0017024
Parent terms: is a myosin binding
